Organism: Homo sapiens
Source: ChEA3 tissue library, cervix
Content: genes co-expressed with the factor in samples of this tissue

Co-expressed genes (300):
RBP5, ADCY6, HOXB5, ADORA1, FAM229A, JRK, CAMK2G, HOXC4, PICK1, DLG4, VAMP1, NLGN2, TRIM7, CLSTN3, TEN1-CDK3, AGAP6, RAB17, SYPL2, LIMD1, CRAMP1, PHKG2, ANKRD23, AC090945.1, KCNIP2, MSH5-SAPCD1,
FAM219B, MDC1, CD70, CLUHP3, HOXD9, DHRS11, ZNF692, ZBTB45, GPIHBP1, SAPCD1, METTL17, HCN3, BRINP3, MAN2A2, DESI1, BCRP2, GRAMD1A, CFAP44, ECEL1, CSPG4, C1QTNF6, RP5-875O13.7, DGKD, UNC5CL, ATP2A1,
CDK18, RP11-496H1.1, TMEM63A, AGAP4, SLC37A4, NPTX1, AMPD2, ODF2, AOC3, MC1R, CKMT1B, SLC12A5, ALKBH6, NPY4R, NRBP2, CPT1B, PRRT1, PDP2, TJP3, NBPF15, DTX4, HOXD10, MMRN2, NBPF8, TLE6,
MICA, MAMDC2, IL11RA, CHRND, ANKRD39, RP11-949J7.8, TMEM139, RPL18P10, BX004987.1, ASIC3, KRT8P33, CKMT1A, DGAT1, PYY2, BAHCC1, CTC-471F3.5, CTSZ, TSEN54, CPLX3, AP000347.4, STARD8, HYAL1, LHX4, FBXO41, LZTS2,
AC068279.3, CUL9, NPY4R2, SLC16A6P1, NPR1, ACAA1, LEMD1, MSTO1, CACNB2, DRC4, INTS3, GAL3ST2, CSAD, FHIP1B, EPOR, KCTD13, LPCAT3, MOV10, LMAN1L, CLK2, HOXC6, BICD1, DCAF8, PRDM15, RGL3,
FBXW8, TRIM65, SUGP2, SPDEF, TMEM94, RP11-261C10.7, YJEFN3, ACTG1P3, PHKA2, ESPN, RAP1GAP2, FAM168A, ZNF767P, KRT8P47, AGAP14P, CELSR2, NEURL4, PAQR6, RP11-384K6.6, SLC4A9, RBM33, PGAP2, ZMYM3, SCN1A, ASMTL,
LRP4, NFE2L3P1, ZFP41, NPIPB15, ZNF76, AC024937.6, RP11-274B21.2, SEC31B, AGER, RP11-274B21.3, AFG3L1P, STIMATE-MUSTN1, ZNF831, INPP5J, AC007386.3, SYNGAP1, CTB-33G10.1, TAS2R5, ZBTB5, RIPOR1, SGSM2, NBPF11, TBC1D3B, ZNF589, PSEN2,
METAP1D, C1RL, TEX14BP, MST1L, CA11, FAR2P2, P4HB, PFN1P2, PARP3, DRICH1, CHAD, NPRL2, LGALS3BP, RP11-562I5.1, GALT, SIL1, SLC43A3, ABCB8, FKBP10, GPR158, SLC25A29, AMER1, PIEZO1, NPIPB1P, ESPNP,
RP11-520B13.8, PLIN4, LENG8, FBLN2, TUBA8, MATCAP1, BAHD1, HSD11B2, ACTL8, SETD5, RP4-740C4.5, STOX2, UBE2O, HOXB3, MZF1, VPS52, DFFBP1, DAGLA, DNMT3B, NISCH, CRELD1, GCGR, TSSK3, L3MBTL2, GOLGA2P7,
FOXK2, ADAMTSL5, CECR7, PIEZO2, TRIM3, ULK3, SMIM45, LMNTD2, CBX2, IP6K2, RP11-98J23.2, FAM167B, DISP1, SLC68A1, ERCC3, ZSCAN32, CNNM3, CTB-75G16.1, FAM13A, RP11-134G8.6, TOP3B, NOL12, GTF2IP20, GOLGA2P10, EIF4ENIF1,
PPP1R9B, CRYBB3, MTMR9LP, RP11-419C5.2, ATP7B, SIX5, MLLT6, RASSF1, CDCA3, FTLP12, HSPA12A, MRPS25, RP1-152L7.5, GABRE, NR1H3, ANKRD13B, OGFOD2, GARNL3, THBS3, RP11-504P24.3, ESRP2, L1CAM, HOXD11, NXPH4, EIF2B4,
ZSWIM8, UNK, RP11-430K21.2, NFRKB, ZBTB32, RBFA, SYNM, ZNF337, HMGXB3, PGP, TSPO2, DIPK1C, PON2, NES, NPIPP1, INKA2, VWA7, FAM193B, SERPINH1, CTNS, ZHX3, ZNF57, AGAP10P, RBM5, PELI3

Transcription factor: HOXB6 (homeobox B6)
